# Night sweats

Organism: Homo sapiens
Source: DisGeNET, all sources
Class: Sign or Symptom

Score 0.1 to 0.3 (10):
BCL2 BCL6 HLA-DRB1 IFNGR1 IGH NAB2 SDHD STAT6 TH SLC25A13

Score below 0.1, mostly text-mined (7):
BCR, CYP19A1, ESR1, ESR2, MT1E, TACR3, SOCS3

UMLS: C0028081
